Organism: Caenorhabditis elegans
Source: Gene Ontology annotations
Aspect: biological process
Evidence codes: IBA biological aspect of ancestor

Genes annotated directly (2):
- xpf-1 (DNA repair endonuclease XPF): involved in, IBA
- xpa-1 (XPA C-terminal domain-containing protein): involved in, IBA

GO term: nucleotide-excision repair involved in interstrand cross-link repair
Any nucleotide-excision repair that is involved in interstrand cross-link repair.
Identifier: GO:1901255
Synonyms: NER involved in ICL repair; NER involved in interstrand cross-link repair; nucleotide-excision repair involved in ICL repair
Parent terms: is a nucleotide-excision repair; part of interstrand cross-link repair
